# TCF21 (transcription factor 21)

Organism: Homo sapiens
Source: ChEA3 tissue library, prostate
Content: genes co-expressed with the factor in samples of this tissue

Co-expressed genes (300):
MFAP4, CLIP3, LIMS2, MASP1, SERPING1, NXPH3, ACTA2, FBLN1, FBLN5, DCN, ISLR, ADGRA2, BMP4, ADCY5, ANGPTL2, MATN2, CBX7, MOXD1, CNN1, NLGN3, RASL12, WFDC1, C1R, FAIM2, MMP2,
FXYD1, C1S, PRELP, OSR2, AOC3, JAM2, ACTG2, TPSAB1, VAMP2, SYNGR1, SFRP2, A2M, PNMA8B, ADAM33, SOD3, CD74, KANK2, IRAG1, PCDH10, OGN, PGM5, MGP, RBPMS, PDGFRB, SGCA,
TAGLN, PODN, ZNF423, TIMP3, AQP1, TPM2, NR2F1, TGFB1I1, NR2F2, ASB2, COL14A1, MRGPRF, HLA-DPB1, EFEMP2, SLC24A3, SPARCL1, CCL14, KCNMB1, ENG, GLT8D2, ISL1, BOC, ZBTB4, HLA-DPA1, PCP4,
BGN, SYNDIG1, GSN, TNS2, TIMP2, MAOB, LTBP4, FRZB, PYGM, RAMP2, PAMR1, DTX3, FCGRT, PRRT2, PMP22, RASD2, FOXF1, UBA7, APCDD1, MXRA7, LUM, FZD7, OLFML1, PCDHGC3, ROR2,
EDNRA, ITIH5, ELN, ALDH1A2, AEBP1, FIBIN, ATP1B2, IFITM2, PLVAP, ADA2, CSRP1, NEXN, TNFSF12, CST3, DENND2B, ARHGEF17, FILIP1L, CCL11, DACT1, FBXL7, EMILIN1, SPEG, TSPAN18, ITGA7, MEIS1,
MYL9, COL15A1, IGFBP4, RHOJ, RP11-481K16.2, VSTM4, ARHGAP1, GGT5, RCAN2, RRAS, HLA-DRA, GTF2IRD2B, CES1, BTN3A1, ADD1, MYLK, HGSNAT, ESR1, ITGA11, FBXW4, VAMP1, PID1, NFASC, PHYHD1, HSPB8,
GABBR1, NLRP1, NDNF, PLXDC1, HSPB6, STAT5B, APOD, STAT6, LCAT, ECRG4, SMTN, ADCY4, HLA-DOA, TRANK1, EBF4, KANK1, FAM107A, SYNPO, GSTM2, DIPK2B, TEAD3, PARVA, TTLL3, PTGDS, SOX10,
PTN, CRMP1, DAAM2, PLPP3, CCDC80, TIMP1, PALM, LDB3, CRY2, SORBS3, PCDH18, TNS1, RP11-430K21.2, SSC5D, RERGL, POU6F1, AL513122.2, MYOCD, ACKR1, WNT5B, EZH1, FGFR1, SLIT3, SLC8A1, CCDC3,
TMEM204, CFD, CD248, AL513122.1, MMRN2, ACACB, GPRASP1, DMPK, SHFL, PIP5K1C, BMERB1, NDRG2, MEIS2, HLA-DMA, PTGIS, CHRDL1, MYO15B, MAP6, NFATC4, AMT, CALCOCO1, CDC42EP3, PHC1, P2RX1, ADAMTS10,
NUCB1, C7, HEPH, ESAM, NPR2, MYO1F, ZSCAN18, NXF1, NTRK2, PHF11, SPOCK3, SLC27A1, JPH4, PARM1, SCARA3, SLC22A17, IL16, COL16A1, SLC7A3, JPH2, IL3RA, BBS1, DES, MRPS18CP6, ITGA1,
SFRP1, TCF7L1, MCAM, GSTM5, SMOC2, SMIM10, TCEAL2, ZCCHC24, JAM3, PTGER2, SERPINF1, TSHZ3, PRKCB, PLXND1, COL27A1, PDLIM7, RERG, MOB2, TAPBPL, MYH11, CXCL12, LAMA4, TMEM200B, GRIK5, ALDH2,
KIAA1755, RP1-164F3.8, CSF1R, MSRB3, TMEM35A, EPHB6, ARMCX2, CYB5R3, ADHFE1, ITGA8, UPF3A, IGHV1OR15-1, RP11-294C11.4, FAXDC2, ILK, EYA2, SLC12A4, LHFPL6, IFITM3, MFGE8, CD37, GNPTG, N4BP2L1, CCDC92, PRRX1
